# ZNF510 (zinc finger protein 510)

Organism: Homo sapiens
Source: ChEA3 tissue library, prostate
Content: genes co-expressed with the factor in samples of this tissue

Co-expressed genes (300):
ZNF782, PTAR1, ZNF148, RBAK, RLIM, ZNF507, ZNF24, ZNF189, NUFIP2, ZNF260, FKTN, RBM12B, UBXN2B, DNAJB14, MKLN1, ZNF254, CHIC1, ZNF484, ZNF451, TBCEL, AKAP11, MTX3, SECISBP2L, ERCC6L2, ZNF780B,
PGGT1B, HCFC2, ZFYVE16, ZDHHC21, UBXN7, ICE2, SMAD5, ZBTB26, CTDSPL2, ARID2, USP45, SNX13, LATS1, BRWD1, DENND4C, ZNF181, AVL9, SCAF8, RABEP1, HDAC8, ZNF227, PCM1, RABGAP1, TNKS, ZNF607,
MIER3, ZNF252P, MLH3, MATR3, YTHDC2, JMY, SP4, ZNF780A, KLHL28, DDX6, LNPEP, ZNF112, ATP11B, CUL5, ZBTB44, SMC5, SNAPC3, DNAJC13, ARB2A, STX17, ZNF420, DCUN1D1, UBN2, LMBRD2, TRAPPC8,
ZNF721, PPM1A, TRPM7, IREB2, BICRAL, PANK3, BRAF, MOB1B, CAPN7, FNIP1, FBXL4, ERBIN, ZNF776, PCMTD1, GPRASP3, MARCHF6, CEP70, ZNF81, LRP6, SETX, DDX3X, ZNF808, RAPGEF6, ARL5A, ZNF708,
HECTD2, SP3, AFF4, CHM, CRYBG3, ZMYM2, ATRX, ACAP2, ZNF41, LRBA, UBE3A, MBTD1, PURB, ZNF717, FAM76B, TMED8, DCAF10, RIC1, DENND11, FBXW2, POLK, ZSCAN23, PRR14L, ZNF107, MAP3K2,
ZNF354C, CFAP97, CPSF6, FAM185A, RALGAPA1, ZNF33B, TSTD2, SMCHD1, AQR, WASHC4, TBL1XR1, SPG11, ZNF559-ZNF177, XRN1, RC3H2, CASD1, FAM13B, APPBP2, PYGO1, RNF38, NF1, USP37, GXYLT1, JAK2, NSD1,
ZNF91, PJA2, VCPIP1, ZNF800, DCP2, TDRD3, HELZ, ZNF229, ZNF146, USP34, SLC25A40, CCNT1, SENP6, RB1CC1, ELAPOR2, RELCH, ETNK1, GTPBP10, ZNF678, PAXIP1, ZFX, PRP4K, RAB8B, PDS5B, INVS,
ZNF75D, KIDINS220, FEM1B, ZNF449, MED23, ZNF606, RANBP2, KANSL1L, CCDC186, SCAI, PHC3, TMEM168, XPA, PIGFP2, ZNF318, ZNF480, ATP7A, SLC30A9, TENT2, WDFY3, KIAA1958, MPDZ, CHORDC1, MIB1, RP11-255H23.2,
ZNF197, SCAF11, BLTP3B, WDR7, ADAM10, LCORL, SLX4IP, HBS1L, ZNF701, ZNF253, RALGAPB, ZHX1, ZNF559, PIK3C2A, REST, ZNF45, PPM1D, MIOS, USF3, TRIP11, KLHL15, RBM41, UBR2, ZNF569, TMEM161B,
ZNF235, TMEM170B, ZNF92, ZFP30, ZNF407, NCBP1, PLEKHA8, POLI, ZMYND11, ATG2B, ARK2N, ARFGEF2, FRS2, CEP57L1, BLTP1, TP53INP1, GAPVD1, RSPRY1, ZNF658B, VPS13A, ZNF737, ZNF138, ZNF417, ZNF654, ZNF680,
ZNF528, ZNF418, ZBTB41, DOP1A, BIRC6, DMXL2, MGA, SAR1B, GOLM2, DCTN4, EPM2AIP1, APC, ZBTB37, LIN7C, STEAP2, DIAPH2, CMTR2, SLC25A36, CCDC117, VPS13C, CSNK1G3, TMEM106B, PRKAA1, RFX3, SHPRH,
KRABD5, METTL14, CDC40, RASGRP1, AGTPBP1, ATR, SPICE1, USP47, LARP4, TLK1, USP15, RFX7, MED1, SPIN1, NR1D2, VPS8, EIF4B, ATOSA, NAPG, OTULIN, ZNF17, ZNF134, DYRK1A, ZNF33A, TTC21B
